GO term: phosphotyrosine residue binding
Species: Canis lupus familiaris
Database: Gene Ontology annotations
Description: Binding to a phosphorylated tyrosine residue within a protein.
Identifier: GO:0001784
Parent terms: is a protein phosphorylated amino acid binding
Aspect: molecular function
Evidence codes: IBA biological aspect of ancestor; IEA electronic annotation

Genes annotated directly (2):
- GRAP (GRB2 related adaptor protein): enables, IBA
- GRAP2 (GRB2 related adaptor protein 2): enables, IBA

Genes annotated directly: enables, IEA (27):
ABL1, BCAR3, CBL, CBLB, CBLC, CRKL, FGR, HCK, IRS1, LCK, LDLRAP1, LOC100856339, MAPK1, NCK2, PIK3R2, PLCG2, PTPN3, PTPN6, RASA1, SH2D3A, SH2D3C, SHC3, SOCS3, SYK, VAV1,
VAV2, ZAP70

Genes annotated directly: enables, IBA; IEA (5):
SAMSN1, SHB, SHD, SHE, SHF
